dipeptide transmembrane transport
Escherichia coli K-12, Gene Ontology annotations

The directed movement of a dipeptide across a membrane by means of some agent such as a transporter or pore. A dipeptide is a combination of two amino acids linked together by a peptide (-CO-NH-) bond.

Identifier: GO:0035442
Synonyms: dipeptide membrane transport
Parent terms: is a oligopeptide transmembrane transport; is a dipeptide transport
Child terms with annotated genes: p-aminobenzoyl-glutamate transmembrane transport (1)
Aspect: biological process
Evidence codes: IBA biological aspect of ancestor; IDA direct assay; IEA electronic annotation; IMP mutant phenotype; RCA reviewed computational analysis

Genes annotated directly (12):
- dtpC (dipeptide/tripeptide:H(+) symporter DtpC): acts upstream of or within, IMP PMID:19703419; IMP PMID:24440353 | involved in, IBA
- dppC (dipeptide ABC transporter membrane subunit DppC): acts upstream of or within, RCA PMID:7536291
- mdtK (multidrug efflux pump MdtK): involved in, IMP PMID:20067529
- dtpD (dipeptide:H(+) symporter DtpD): acts upstream of or within, IDA PMID:25066136 | involved in, IBA
- dppB (dipeptide ABC transporter membrane subunit DppB): acts upstream of or within, RCA PMID:7536291
- dtpB (dipeptide/tripeptide:H(+) symporter DtpB): acts upstream of or within, IDA PMID:18485005 | involved in, IBA
- dtpA (dipeptide/tripeptide:H(+) symporter DtpA): involved in, IDA PMID:17158458; IDA PMID:18485005; IBA
- bcr (multidrug efflux pump Bcr): involved in, IMP PMID:20067529
- dppD (dipeptide ABC transporter ATP binding subunit DppD): involved in, RCA PMID:7536291
- dppF (dipeptide ABC transporter ATP binding subunit DppF): acts upstream of or within, RCA PMID:7536291
- ydeE (dipeptide exporter): acts upstream of or within, IMP PMID:20067529 | involved in, IBA
- yeeO (FMN/FAD exporter): acts upstream of or within, IMP PMID:20067529

Genes annotated directly: involved in, IEA (7):
ddpB, ddpC, dppA, gsiD, nikB, nikC, sapB

Complexes and other annotated entities (1):
- Dipeptide ABC transporter complex: involved in, IEA

Further genes annotated to more specific terms (1):
abgT
